Disease: pathologic nystagmus
Species: Rattus norvegicus
Database: Rat Genome Database disease ontology annotations
Description: Involuntary movements of the eye that are divided into two types, jerk and pendular. Jerk nystagmus has a slow phase in one direction followed by a corrective fast phase in the opposite direction, and is usually caused by central or peripheral vestibular dysfunction. Pendular nystagmus features oscillations that are of equal velocity in both directions and this condition is often associated with visual loss early in life. (Adams et al., Principles of Neurology, 6th ed, p272)
Identifier: DOID:9650
Synonyms: conjugate nystagmus; convergence nystagmus; Fatigable Positional Nystagmus; Horizontal Nystagmus; Jerk Nystagmus; Multidirectional Nystagmus
Parent terms: is a ocular motility disease
Child terms with annotated genes: episodic ataxia type 2 (1); congenital nystagmus (43)
Evidence codes: ISO sequence orthology

Genes annotated directly (178):
- Afg3l2: ISO from ClinVar PMID:25741868
- Ahi1: ISO from ClinVar PMID:25741868
- Aipl1: ISO from ClinVar PMID:10615133
- Alg3: ISO from ClinVar PMID:25741868
- Alms1: ISO from ClinVar PMID:11941370
- Aloxe3: ISO from ClinVar PMID:16116617
- Ankrd11: ISO from ClinVar PMID:21782149
- Arid1b: ISO from ClinVar PMID:22426309
- Armc9: ISO from ClinVar PMID:25741868
- Atad3a: ISO from ClinVar PMID:25741868
- Atp1a3: ISO from ClinVar PMID:24468074
- Bap1: ISO from ClinVar PMID:25741868
- Bcor: ISO from ClinVar PMID:25741868
- Bloc1s3: ISO from ClinVar PMID:25741868
- Braf: ISO from ClinVar PMID:15035987
- Cacna1a: ISO from ClinVar PMID:10024348
- Cacna1e: ISO from ClinVar PMID:25741868
- Cacna1f: ISO from ClinVar PMID:10900517
- Capn1: ISO from ClinVar PMID:17576681
- Cask: ISO from ClinVar PMID:18414213
- Cbs: ISO from ClinVar PMID:10338090
- Cc2d2a: ISO from ClinVar PMID:19777577
- Ccdc174: ISO from ClinVar PMID:25741868
- Cdc42: ISO from ClinVar PMID:25741868
- Cep290: ISO from ClinVar PMID:16682970
- Champ1: ISO from ClinVar PMID:25741868
- Chd7: ISO from ClinVar PMID:25741868
- Chrna4: ISO from ClinVar PMID:28492532
- Cit: ISO from ClinVar PMID:25741868
- Clcn3: ISO from ClinVar PMID:25741868
- Cndp1: ISO from ClinVar PMID:25741868
- Col4a1: ISO from ClinVar PMID:3691802
- Coq8a: ISO from ClinVar PMID:25741868
- Cplane1: ISO from ClinVar PMID:24178751
- Cpt2: ISO from ClinVar PMID:10090476
- Crebbp: ISO from ClinVar PMID:25741868
- Ctnna1: ISO from ClinVar PMID:25741868
- Cyp1b1: ISO from ClinVar PMID:25741868
- Ddx3x: ISO from ClinVar PMID:25741868
- Dennd5b: ISO from ClinVar PMID:25741868
- Depdc5: ISO from ClinVar PMID:23542697
- Dgke: ISO from ClinVar PMID:23274426
- Dhdds: ISO from ClinVar PMID:25741868
- Dync1h1: ISO from ClinVar PMID:25741868
- Dysf: ISO from ClinVar PMID:19084402
- Ebf3 (EBF transcription factor 3): ISO from ClinVar PMID:25741868
- Echs1: ISO from ClinVar PMID:25741868
- Emc1: ISO from ClinVar PMID:28492532
- Ep300: ISO from ClinVar PMID:25741868
- Ext1: ISO from ClinVar PMID:10713884
- Eya1: ISO from ClinVar PMID:17576681
- Fbn1: ISO from ClinVar PMID:17657824
- Fh (fumarate hydratase): ISO from ClinVar PMID:28492532
- Fmo3: ISO from ClinVar PMID:35853340
- Foxg1: ISO from ClinVar PMID:19564653
- Foxp1: ISO from ClinVar PMID:25741868
- Frmd5: ISO from ClinVar PMID:25741868
- Frmd7: ISO from ClinVar PMID:25741868
- Gabrb2: ISO from ClinVar PMID:25741868
- Gabrg2: ISO from ClinVar PMID:25741868
- Gan: ISO from ClinVar PMID:15897506
- Gdi1: ISO from ClinVar PMID:25741868
- Gfer: ISO from ClinVar PMID:25741868
- Gjb4 (gap junction protein, beta 4): ISO from ClinVar PMID:25741868
- Gjc2: ISO from ClinVar PMID:25741868
- Gli3: ISO from ClinVar PMID:25741868
- Gpr143 (G protein-coupled receptor 143): ISO from ClinVar PMID:15965158
- Grin1: ISO from ClinVar PMID:25741868
- Gucy2e: ISO from ClinVar PMID:25741868
- Hars1: ISO from ClinVar PMID:17576681
- Hexa (hexosaminidase subunit alpha): ISO from ClinVar PMID:12108829
- Hibch (3-hydroxyisobutyryl-CoA hydrolase): ISO from ClinVar PMID:17160907
- Huwe1: ISO from ClinVar PMID:25741868
- Itpr1: ISO from ClinVar PMID:10664581
- Kat6b: ISO from ClinVar PMID:25741868
- Kcna2: ISO from ClinVar PMID:25741868
- Kcnc3: ISO from ClinVar PMID:16501573
- Kcnq2: ISO from ClinVar PMID:12742592
- Kcnv2: ISO from ClinVar PMID:17896311
- Kdm1a: ISO from ClinVar PMID:25741868
- Kif1a: ISO from ClinVar PMID:25741868
- Kif2a: ISO from ClinVar PMID:25741868
- Kif4a: ISO from ClinVar PMID:25741868
- Kif7: ISO from ClinVar PMID:25741868
- Kmt2a: ISO from ClinVar PMID:22795537
- Kmt2e: ISO from ClinVar PMID:25741868
- L1cam: ISO from ClinVar PMID:10797421
- Lama2: ISO from ClinVar PMID:16199547
- Magel2 (MAGE family member L2): ISO from ClinVar PMID:25473036
- Man2b1: ISO from ClinVar PMID:16199547
- Mapk8ip3: ISO from ClinVar PMID:25741868
- Mast1: ISO from ClinVar PMID:25741868
- Mecp2: ISO from ClinVar PMID:10508514
- Mfn2: ISO from ClinVar PMID:25741868
- Mip (major intrinsic protein of lens fiber): ISO from ClinVar PMID:25741868
- Mipep: ISO from ClinVar PMID:25741868
- Mks1: ISO from ClinVar PMID:24886560
- Mme: ISO from ClinVar PMID:25741868
- Msh6: ISO from ClinVar PMID:15483016
- mt-Nd5: ISO from ClinVar PMID:18977334
- Myo7a: ISO from ClinVar PMID:25404053
- Nadk2: ISO from ClinVar PMID:25741868
- Nars2: ISO from ClinVar PMID:25741868
- Nbas: ISO from ClinVar PMID:25741868
- Nfatc1: ISO from ClinVar PMID:25741868
- Nhs: ISO from ClinVar PMID:14564667
- Nipbl: ISO from ClinVar PMID:25741868
- Nmnat1: ISO from ClinVar PMID:20301475
- Nr2f1: ISO from ClinVar PMID:28492532
- Nsd1: ISO from ClinVar PMID:12464997
- Nubpl: ISO from ClinVar PMID:20818383
- Oca2: ISO from ClinVar PMID:10094567
- Ogt: ISO from ClinVar PMID:25741868
- Opa1: ISO from ClinVar PMID:17722006
- Osgep: ISO from ClinVar PMID:25741868
- Otx2: ISO from ClinVar PMID:25741868
- Pax6 (paired box 6): ISO from ClinVar PMID:12634864
- Pex6: ISO from ClinVar PMID:15542397
- Phip: ISO from ClinVar PMID:25741868
- Pigq: ISO from ClinVar PMID:16199547
- Pik3ca: ISO from ClinVar PMID:22209294
- Pla2g6: ISO from ClinVar PMID:19138334
- Pmp22: ISO from ClinVar PMID:10399754
- Pmpca: ISO from ClinVar PMID:25741868
- Pnpla6: ISO from ClinVar PMID:25033069
- Pnpt1: ISO from ClinVar PMID:28492532
- Polr3a: ISO from ClinVar PMID:25741868
- Polr3b: ISO from ClinVar PMID:22036172
- Ppp2r5c: ISO from ClinVar PMID:25741868
- Ppp5c: ISO from ClinVar PMID:35361529
- Pura: ISO from ClinVar PMID:25741868
- Rab3a: ISO from ClinVar PMID:25741868
- Rab5b (RAB5B, member RAS oncogene family): ISO from ClinVar PMID:25741868
- Rac3: ISO from ClinVar PMID:25741868
- Rfc1: ISO from ClinVar PMID:25741868
- Rho: ISO from ClinVar PMID:10967073
- Rint1: ISO from ClinVar PMID:25741868
- Rnaseh2b: ISO from ClinVar PMID:16845400
- Rnu6atac: ISO from ClinVar PMID:25741868
- Rogdi: ISO from ClinVar PMID:22424600
- Rpgrip1: ISO from ClinVar; ISO from CTD PMID:11283794
- Rtn4ip1: ISO from ClinVar PMID:25741868
- Ryr1 (ryanodine receptor 1): ISO from ClinVar PMID:16199547
- Sall1: ISO from ClinVar PMID:28492532
- Satb2: ISO from ClinVar PMID:25741868
- Scaper: ISO from ClinVar PMID:25741868
- Scn2a: ISO from ClinVar PMID:12620097
- Scn8a (sodium voltage-gated channel alpha subunit 8): ISO from ClinVar PMID:25741868
- Scube3: ISO from ClinVar PMID:25741868
- Sdha (succinate dehydrogenase complex flavoprotein subunit A): ISO from ClinVar PMID:20484225
- Sdhb: ISO from ClinVar PMID:25741868
- Serpina1: ISO from ClinVar PMID:10194472
- Ski: ISO from ClinVar PMID:19114989
- Slc19a2 (solute carrier family 19 member 2): ISO from ClinVar PMID:19643445
- Slc25a46: ISO from ClinVar PMID:25741868
- Slc38a8: ISO from ClinVar PMID:24290379
- Slc39a8: ISO from ClinVar PMID:25741868
- Slc45a2: ISO from ClinVar PMID:25741868
- Slc6a3 (solute carrier family 6 member 3): ISO from ClinVar PMID:10889530
- Sox11: ISO from ClinVar PMID:25741868
- Spg11: ISO from ClinVar PMID:18079167
- Stag2: ISO from ClinVar PMID:25741868
- Surf1: ISO from ClinVar PMID:17576681
- Syne1: ISO from ClinVar PMID:25741868
- Tbc1d24: ISO from ClinVar PMID:24033266
- Tbck: ISO from ClinVar PMID:16199547
- Tfap2a: ISO from ClinVar PMID:25741868
- Ticam1: ISO from ClinVar PMID:25741868
- Tmem67: ISO from ClinVar PMID:19466712
- Ttn: ISO from ClinVar PMID:25741868
- Tuba1a: ISO from ClinVar PMID:25741868
- Tubb3: ISO from ClinVar PMID:18414213
- Tubb4a: ISO from ClinVar PMID:22791712
- Tubb5: ISO from ClinVar PMID:25741868
- Tyr: ISO from ClinVar PMID:13680365
- Ugp2: ISO from ClinVar PMID:25741868
- Wfs1: ISO from ClinVar PMID:19292454
- Znf408: ISO from ClinVar PMID:23716654

Genes annotated directly: ISO from ClinVar (26):
Bfsp2, Csde1, Ctcf, Dse, Elovl4, Fat4, Frmpd4, Igdcc4, Katnip, Kdm5b, Maf, Med13l, Msto1, Mthfr, Myo5a, Orc3, Pcdh19, Pmpcb, Pqbp1, Rubcn, Senp7, Slc9a1, Smarce1, Snrnp200, Sptbn4,
Zbtb20

Further genes annotated to more specific terms (25):
- Smarcb1 (SWI/SNF related BAF chromatin remodeling complex subunit B1)
- Gfap (glial fibrillary acidic protein)
- Lrba (LPS responsive beige-like anchor protein)
- Slc6a6 (solute carrier family 6 member 6)
- Proc (protein C, inactivator of coagulation factors Va and VIIIa)
- Cpsf3 (cleavage and polyadenylation specific factor 3)
- Atoh7 (atonal bHLH transcription factor 7)
- Diaph1 (diaphanous-related formin 1)
- Opa3 (outer mitochondrial membrane lipid metabolism regulator OPA3)
- Efl1 (elongation factor like GTPase 1)
- Tyrp1 (tyrosinase-related protein 1)
- Bckdk (branched chain ketoacid dehydrogenase kinase)
- Atf6 (activating transcription factor 6)
- Unc80 (unc-80 subunit of NALCN channel complex)
- Nrl (neural retina leucine zipper)
- Fgf14 (fibroblast growth factor 14)
- Kidins220 (kinase D-interacting substrate 220)
- Ahr (aryl hydrocarbon receptor)
- Hps1 (HPS1, biogenesis of lysosomal organelles complex 3 subunit 1)
- Robo1 (roundabout guidance receptor 1)
- Tulp1 (TUB like protein 1)
- Mbd5 (methyl-CpG binding domain protein 5)
- Rpe65 (retinoid isomerohydrolase RPE65)
- Dct (dopachrome tautomerase)
- Six6 (SIX homeobox 6)
